sulfur metabolic pathway
Rattus norvegicus, Rat Genome Database Pathway Ontology annotations

Those metabolic reactions involving sulfur - a component of methionine and cysteine amino acids and of co-enzymes and vitamins. It also serves as electron donor in anaerobic respiration. Microorganisms and plants can incorporate inorganic sulfate into bioinorganic compounds; higher organisms derive them from diet.

Identifier: PW:0000037
Parent terms: is a energy metabolic pathway
Evidence codes: IEA electronic annotation

Genes annotated directly: IEA from KEGG (11):
Bpnt1, Chst11, Chst12, Chst13, Papss1, Papss2, Sult1a1, Sult1e1, Sult2a2, Sult2b1, Suox
